GO term: protein ubiquitination
Species: Rattus norvegicus
Database: Gene Ontology annotations
Description: The process in which one or more ubiquitin groups are added to a protein.
Identifier: GO:0016567
Synonyms: protein ubiquitinylation; protein ubiquitylation
Parent terms: is a protein modification by small protein conjugation
Child terms with annotated genes: protein polyubiquitination (250); protein monoubiquitination (49); actin ubiquitination (1); protein autoubiquitination (72)
Aspect: biological process
Evidence codes: IBA biological aspect of ancestor; IDA direct assay; IEA electronic annotation; IMP mutant phenotype; ISO sequence orthology; ISS sequence or structural similarity; TAS traceable author statement

Genes annotated directly (41):
- Med7 (mediator complex subunit 7): involved in, IDA PMID:12149480
- Med30 (mediator complex subunit 30): involved in, IDA PMID:12149480
- Med6 (mediator complex subunit 6): involved in, IDA PMID:12149480
- Med12 (mediator complex subunit 12): involved in, IDA PMID:12149480
- Med21 (mediator complex subunit 21): involved in, IDA PMID:12149480
- Abcb11 (ATP binding cassette subfamily B member 11): involved in, IMP PMID:18829893; ISS; ISO
- Kctd10 (potassium channel tetramerization domain containing 10): involved in, ISS; IBA; IEA
- Trim32 (tripartite motif-containing 32): acts upstream of or within, ISO | involved in, ISO
- Ubd (ubiquitin like modifier D): involved in, ISS; IBA; ISO
- Ccnc (cyclin C): involved in, IDA PMID:12149480
- Med18 (mediator complex subunit 18): involved in, IDA PMID:12149480
- Med27 (mediator complex subunit 27): involved in, IDA PMID:12149480
- Rnf103 (ring finger protein 103): involved in, IEA; ISS; IBA; ISO
- Ube2g1 (ubiquitin-conjugating enzyme E2G 1): involved in, TAS PMID:10329663; IEA
- Ubr5 (ubiquitin protein ligase E3 component n-recognin 5): involved in, IDA PMID:12239083; IEA
- Dcaf15 (DDB1 and CUL4 associated factor 15): involved in, IEA; IBA
- Med8 (mediator complex subunit 8): involved in, IDA PMID:12149480
- Mib2 (MIB E3 ubiquitin protein ligase 2): acts upstream of or within, ISO | involved in, IEA; IBA; ISO
- Nedd4 (NEDD4 E3 ubiquitin protein ligase): acts upstream of or within, ISO | involved in, ISS; IEA; ISO
- Med1 (mediator complex subunit 1): involved in, IDA PMID:12149480
- Med31 (mediator complex subunit 31): involved in, IDA PMID:12149480
- Ube2e1 (ubiquitin-conjugating enzyme E2E 1): acts upstream of or within, ISO | involved in, ISO
- Med17 (mediator complex subunit 17): involved in, IDA PMID:12149480
- Med24 (mediator complex subunit 24): involved in, IDA PMID:12149480
- Vcpip1 (valosin containing protein interacting protein 1): involved in, IDA PMID:15037600; IEA
- Rnf4 (ring finger protein 4): involved in, IMP PMID:14987998; IEA
- Stub1 (STIP1 homology and U-box containing protein 1): involved in, IDA PMID:19237536; IMP PMID:19483080; IDA PMID:20724525; IDA PMID:21808025; 2 more
- Pcnp (PEST proteolytic signal containing nuclear protein): involved in, IEA; ISS; IBA; ISO
- Cdk8 (cyclin-dependent kinase 8): involved in, IDA PMID:12149480
- Med10 (mediator complex subunit 10): involved in, IDA PMID:12149480
- Wwtr1 (WW domain containing transcription regulator 1): acts upstream of or within, ISO | involved in, ISO
- Prkn (parkin RBR E3 ubiquitin protein ligase): involved in, IDA (part of autophagy of mitochondrion; occurs in mitochondrion) PMID:20457763; ISS; IEA; ISO
- Mib1 (MIB E3 ubiquitin protein ligase 1): involved in, IEA; IBA
- Ube2n (ubiquitin-conjugating enzyme E2N): involved in, TAS PMID:11882492; IEA
- Med11 (mediator complex subunit 11): involved in, IDA PMID:12584197
- Med23 (mediator complex subunit 23): involved in, IDA PMID:12149480
- Herc2 (HECT and RLD domain containing E3 ubiquitin protein ligase 2): involved in, IEA; IBA; ISO
- Med20 (mediator complex subunit 20): involved in, IDA PMID:12149480
- Rnf157 (ring finger protein 157): involved in, IDA (has input UniProtKB:O00213; has input UniProtKB:M0R5D6) PMID:25342469
- Cul5 (cullin 5): acts upstream of or within, ISO | involved in, IBA; IEA
- Mdm2 (MDM2 proto-oncogene): involved in, IMP PMID:16330492; IEA; ISO

Genes annotated directly: involved in, IEA (169):
Klhdc10, Rnf187, Ubr1, Rnf167, Ube2d1, Trim35, Dcaf6, Trim13, Rnf112, Ube2g1l1, Siah2, Ltn1, Rnf41, Marchf11, Rnf6, LOC134479421, Dcaf11, Marchf9, Dcaf1, Fbxo31, Dtx4, Irf2bpl, Klhdc2, Hecw1, Asb16,
Lrrc41, Asb15, Fbxo48, Sh3rf2, Ubr7, Socs1, Trip12, Dcaf17, Nhlrc1, AABR07001519.1, Marchf7, LOC134479414, Asb13, Wdsub1, Rnf130, Ube2w, Dtx1, Asb17, Rnf19a, Cul2, Asb14, Cdca3, Rnf126, Rnf138l1, Marchf1,
Rnf2, Hectd1, Fbxo11, Ube3d, Rnf133, LOC134484397, Rbck1, Rnf217, Huwe1, Trim17, Rnf185, Anapc4, Ring1, Klhl12, Kctd21, Dtx2, Rnf146, Ankib1, Ube1y1, Phf7, Rnf144b, Cish, Rnf40, Spsb3, Bard1,
Dtx3l, Pex2, Tulp4, Anapc2, Chfr, Dtx3, Trim39, Siah1, Trim37, Neurl2, Rnf19b, Klhl10, Marchf10, Dzip3, Ube2l6, Ube2s, Asb3, Ppp1r11, Wdtc1, Trim2, Hdac6, Socs3, Ubr4, Sh3rf3, Klhdc3,
Rnf144a, Rnf8, Mrps34, Cblb, Socs6, Anapc15, Rnf13, Cdc26, Rnf39, Klhl17, Ube2z, Sh3rf1, Asb6, AABR07057423.1, Socs2, Klhl15, Npb, Uba1y, LOC100910895, LOC134479420, Hecw2, Fbxo46, Rnf20, Cbll1, Rab40c,
Fbxo6, Rnf170, Dcaf5, Anapc5, Ube4a, Birc6, Fbxo43, Trim72, Marchf4, Sharpin, Rnf114, Rnf181, Trim71, Trim63, Elob, Rnf123, Armc5, Dcaf8, Rbbp6, Prpf19, Appbp2, Ttc3, Ubox5, Klhl22, Kctd11,
Rnf125, Pex12, Nsmce2, Rnf166, Ppil2, Smurf2, Trim69, Cdc20, Trim9, Tmem129, Rffl, Asb18, Fbxo3, Rnf10, Klhl36, Rnf152, Asb10, Socs5, Fem1a

Genes annotated directly: involved in, IEA; ISO (56):
- Anapc11 (anaphase promoting complex subunit 11)
- Anapc16 (anaphase promoting complex subunit 16)
- Arel1 (apoptosis resistant E3 ubiquitin protein ligase 1)
- Arih1 (ariadne RBR E3 ubiquitin protein ligase 1)
- Arih2 (ariadne RBR E3 ubiquitin protein ligase 2)
- Asb1 (ankyrin repeat and SOCS box-containing 1)
- Asb12 (ankyrin repeat and SOCS box-containing 12)
- Asb2 (ankyrin repeat and SOCS box-containing 2)
- Birc7 (baculoviral IAP repeat-containing 7)
- Brca1 (BRCA1, DNA repair associated)
- Cbl (Cbl proto-oncogene)
- Cblc (Cbl proto-oncogene C)
- Cul9 (cullin 9)
- Enc1 (ectodermal-neural cortex 1)
- Ercc8 (ERCC excision repair 8, CSA ubiquitin ligase complex subunit)
- Fbxl2 (F-box and leucine-rich repeat protein 2)
- Fbxl21 (F-box and leucine-rich repeat protein 21)
- Fbxl3 (F-box and leucine-rich repeat protein 3)
- Fbxl7 (F-box and leucine-rich repeat protein 7)
- Fbxo4 (F-box protein 4)
- Fbxo45 (F-box protein 45)
- Itch (itchy E3 ubiquitin protein ligase)
- Klhl13 (kelch-like family member 13)
- Klhl9 (kelch-like family member 9)
- Lztr1 (leucine zipper like post translational regulator 1)
- Marchf6 (membrane associated ring-CH-type finger 6)
- Marchf8 (membrane associated ring-CH-type finger 8)
- Mul1 (mitochondrial E3 ubiquitin protein ligase 1)
- Mycbp2 (MYC binding protein 2)
- Mylip (myosin regulatory light chain interacting protein)
- Nedd4l (NEDD4 like E3 ubiquitin protein ligase)
- Os9 (OS9, endoplasmic reticulum lectin)
- Pink1 (PTEN induced kinase 1)
- Rab40b (Rab40b, member RAS oncogene family)
- Rfwd3 (ring finger and WD repeat domain 3)
- Rnf14 (ring finger protein 14)
- Rnf212b (ring finger protein 212B)
- Rnf31 (ring finger protein 31)
- Rnf43 (ring finger protein 43)
- Skp1 (S-phase kinase-associated protein 1)
- Spsb1 (splA/ryanodine receptor domain and SOCS box containing 1)
- Spsb4 (splA/ryanodine receptor domain and SOCS box containing 4)
- Syvn1 (synoviolin 1)
- Traf7 (TNF receptor associated factor 7)
- Trim21 (tripartite motif-containing 21)
- Trim24 (tripartite motif-containing 24)
- Trim47 (tripartite motif-containing 47)
- Ube2b (ubiquitin-conjugating enzyme E2B)
- Ube2c (ubiquitin-conjugating enzyme E2C)
- Ube2d2 (ubiquitin-conjugating enzyme E2D 2)
- Ube2d3 (ubiquitin-conjugating enzyme E2D 3)
- Uhrf2 (ubiquitin like with PHD and ring finger domains 2)
- Vhl (von Hippel-Lindau tumor suppressor)
- Vps18 (VPS18 core subunit of CORVET and HOPS complexes)
- Wwp1 (WW domain containing E3 ubiquitin protein ligase 1)
- Znrf3 (zinc and ring finger 3)

Genes annotated directly: involved in, IBA; IEA (10):
Asb5 Cdc27 Herc4 Marchf3 Mkrn1 Mkrn3 Uba1 Ubr2 Ubr3 Uhrf1

Genes annotated directly: acts upstream of or within, ISO | involved in, IEA (11):
- Fem1b (fem-1 homolog B)
- Fbxo30 (F-box protein 30)
- Socs7 (suppressor of cytokine signaling 7)
- Ube3a (ubiquitin protein ligase E3A)
- Ube2d2b (ubiquitin-conjugating enzyme E2D 2B)
- Mgrn1 (mahogunin ring finger 1)
- Rnf5 (ring finger protein 5)
- Traf6 (TNF receptor associated factor 6)
- Ube4b (ubiquitination factor E4B)
- Smurf1 (SMAD specific E3 ubiquitin protein ligase 1)
- Neurl3 (neuralized E3 ubiquitin protein ligase 3)

Genes annotated directly: involved in, ISO (36):
- C1h10orf90 (similar to human chromosome 10 open reading frame 90)
- Ube2l3 (ubiquitin-conjugating enzyme E2L 3)
- Fbxl5 (F-box and leucine-rich repeat protein 5)
- Arrb2 (arrestin, beta 2)
- Kctd13 (potassium channel tetramerization domain containing 13)
- Rnf25 (ring finger protein 25)
- Atg3 (autophagy related 3)
- Sde2 (spliceosome associated SDE2)
- Arrb1 (arrestin, beta 1)
- Fbh1 (F-box DNA helicase 1)
- Klhl18 (kelch-like family member 18)
- Nub1 (negative regulator of ubiquitin-like proteins 1)
- Ankrd9 (ankyrin repeat domain 9)
- Rnf213 (ring finger protein 213)
- Zswim8 (zinc finger, SWIM-type containing 8)
- Sirt1 (sirtuin 1)
- Gan (gigaxonin)
- Rhobtb2 (Rho-related BTB domain containing 2)
- Cdc34 (cell division cycle 34, ubiquitin conjugating enzyme)
- Rhot1 (ras homolog family member T1)
- Fbxl17 (F-box and leucine-rich repeat protein 17)
- Rnf113a1 (ring finger protein 113A1)
- Rnf111 (ring finger protein 111)
- Pcmtd1 (protein-L-isoaspartate (D-aspartate) O-methyltransferase domain containing 1)
- Trim52 (tripartite motif-containing 52)
- Klhl41 (kelch-like family member 41)
- Klhl8 (kelch-like family member 8)
- Traf3ip2 (Traf3 interacting protein 2)
- Vps11 (VPS11 core subunit of CORVET and HOPS complexes)
- Rnf139 (ring finger protein 139)
- Fbxo2 (F-box protein 2)
- Trim3 (tripartite motif-containing 3)
- Trpc4ap (transient receptor potential cation channel, subfamily C, member 4 associated protein)
- Trim33 (tripartite motif-containing 33)
- Rchy1 (ring finger and CHY zinc finger domain containing 1)
- Cul4a (cullin 4A)

Genes annotated directly: involved in, IBA; ISO (4):
Rnf220 Rbx1 Zfp598 Det1

Genes annotated directly: involved in, ISS; IBA; IEA; ISO (9):
Cand1, Cul3, Fbxo25, Fbxo32, Fbxw8, Marchf2, Pdzrn3, Rnf182, Tnfaip1

Genes annotated directly: involved in, ISS; IEA; ISO (25):
- Nfe2l2 (NFE2 like bZIP transcription factor 2)
- Crbn (cereblon)
- Klhl3 (kelch-like family member 3)
- Ubac1 (UBA domain containing 1)
- Vcp (valosin-containing protein)
- Trim23 (tripartite motif-containing 23)
- Rnf34 (ring finger protein 34)
- Hace1 (HECT domain and ankyrin repeat containing, E3 ubiquitin protein ligase 1)
- Arrdc1 (arrestin domain containing 1)
- Fbxl15 (F-box and leucine-rich repeat protein 15)
- Fbxo7 (F-box protein 7)
- Trim28 (tripartite motif-containing 28)
- Trim11 (tripartite motif-containing 11)
- Keap1 (Kelch-like ECH-associated protein 1)
- Rnf135 (ring finger protein 135)
- Klhl20 (kelch-like family member 20)
- Cul7 (cullin 7)
- Fbxo9 (f-box protein 9)
- Klhl2 (kelch-like family member 2)
- Klhl25 (kelch-like family member 25)
- Rnf138 (ring finger protein 138)
- Eloc (elongin C)
- Klhl24 (kelch-like family member 24)
- Ddb1 (damage-specific DNA binding protein 1)
- Pja2 (praja ring finger ubiquitin ligase 2)

Genes annotated directly: involved in, IEA; ISS; ISO (5):
- Fbxw5 (F-box and WD repeat domain containing 5)
- Klhl21 (kelch-like family member 21)
- Klhl7 (kelch-like family member 7)
- Rnf168 (ring finger protein 168)
- Spsb2 (splA/ryanodine receptor domain and SOCS box containing 2)

Genes annotated directly: involved in, IBA (16):
Uba52 Ubbl1 Eipr1 Ubb Ubc Rps27a Herc6 Ubcl1 Herc3 Fau Rnf227 Rnf225 Rnf208 Cand2 Rnf183 Rnf44

Genes annotated directly: involved in, ISS; ISO (5):
- Rack1 (receptor for activated C kinase 1)
- Uvssa (UV-stimulated scaffold protein A)
- Arrdc4 (arrestin domain containing 4)
- Ccnf (cyclin F)
- Neurod2 (neuronal differentiation 2)

Genes annotated directly: acts upstream of or within, ISO (10):
Akt1, Cuedc2, Fancf, Frey1, Ift80, Megf8, Ndp, Ppara, Ube2a, Zzef1

Genes annotated directly: involved in, IBA; IEA; ISO (8):
Anapc7, Brap, Cul1, Cul4b, Rlim, Rnf38, Traip, Uba6

Genes annotated directly: acts upstream of or within, ISO | involved in, IEA; ISO (5):
- Fbxw7 (F-box and WD repeat domain containing 7)
- Btrc (beta-transducin repeat containing E3 ubiquitin protein ligase)
- Asb11 (ankyrin repeat and SOCS box containing 11)
- Wwp2 (WW domain containing E3 ubiquitin protein ligase 2)
- Asb9 (ankyrin repeat and SOCS box-containing 9)

Shown not to apply (1):
- Nedd8 (NEDD8 ubiquitin like modifier): involved in, IBA

Further genes annotated to more specific terms (128):
- Anapc1 (anaphase promoting complex subunit 1)
- Cdkn2a (cyclin-dependent kinase inhibitor 2A)
- Rnf11 (ring finger protein 11)
- Ube2r2 (ubiquitin-conjugating enzyme E2R 2)
- Trim8 (tripartite motif-containing 8)
- Rnf141 (ring finger protein 141)
- Anapc13 (anaphase promoting complex subunit 13)
- Tnks2 (tankyrase 2)
- Trim45 (tripartite motif-containing 45)
- Rnf115 (ring finger protein 115)
- Cdc23 (cell division cycle 23)
- Ube3b (ubiquitin protein ligase E3B)
- Map3k1 (mitogen-activated protein kinase kinase kinase 1)
- Rc3h2 (ring finger and CCCH-type domains 2)
- Trim25 (tripartite motif-containing 25)
- Traf2 (Tnf receptor-associated factor 2)
- Fancl (FA complementation group L)
- Trim68 (tripartite motif containing 68)
- Ctnnb1 (catenin beta 1)
- Mid2 (midline 2)
- Ube2g2 (ubiquitin-conjugating enzyme E2G 2)
- Msl2 (MSL complex subunit 2)
- Obi1 (ORC ubiquitin ligase 1)
- Sash1 (SAM and SH3 domain containing 1)
- Rag1 (recombination activating 1)
- Kbtbd2 (kelch repeat and BTB domain containing 2)
- Fbxo28 (F-box protein 28)
- Nqo1 (NAD(P)H quinone dehydrogenase 1)
- Magel2 (MAGE family member L2)
- Trim31 (tripartite motif-containing 31)
- Rnf186 (ring finger protein 186)
- Ddb2 (damage specific DNA binding protein 2)
- Amfr (autocrine motility factor receptor)
- Rnf180 (ring finger protein 180)
- Rusc1 (RUN and SH3 domain containing 1)
- Peli3 (pellino E3 ubiquitin protein ligase family member 3)
- Wdr77 (WD repeat domain 77)
- Fbxo22 (F-box protein 22)
- LOC120099227 (ubiquitin-conjugating enzyme E2 D4-like)
- Asb4 (ankyrin repeat and SOCS box-containing 4)
- Wdr24 (WD repeat domain 24)
- Ube2v2 (ubiquitin conjugating enzyme E2 V2)
- Spop (speckle type BTB/POZ protein)
- Rnf122 (ring finger protein 122)
- Bfar (bifunctional apoptosis regulator)
- Fbxo24 (F-box protein 24)
- Ube2u (ubiquitin conjugating enzyme E2 U)
- Fbxo38 (F-box protein 38)
- Trim58 (tripartite motif-containing 58)
- Ube2v1 (ubiquitin conjugating enzyme E2 V1)
- Trim10 (tripartite motif-containing 10)
- Pik3r1 (phosphoinositide-3-kinase regulatory subunit 1)
- Xiap (X-linked inhibitor of apoptosis)
- Ambra1 (autophagy and beclin 1 regulator 1)
- Mkrn2 (makorin, ring finger protein, 2)
- Kbtbd8 (kelch repeat and BTB domain containing 8)
- Cnot4 (CCR4-NOT transcription complex, subunit 4)
- Jade2 (jade family PHD finger 2)
- Ube2v1l1 (ubiquitin conjugating enzyme E2 V1 like 1)
- Pnkp (polynucleotide kinase 3'-phosphatase)
- Kcmf1 (potassium channel modulatory factor 1)
- Axin1 (axin 1)
- Birc2 (baculoviral IAP repeat-containing 2)
- Ube2t (ubiquitin-conjugating enzyme E2T)
- Ube2d4l1 (ubiquitin-conjugating enzyme E2D 4 like 1)
- Irf2bp1 (interferon regulatory factor 2 binding protein 1)
- Trim5 (tripartite motif-containing 5)
- Nfx1 (nuclear transcription factor, X-box binding 1)
- Kbtbd7 (kelch repeat and BTB domain containing 7)
- Anapc10 (anaphase promoting complex subunit 10)
- Znrf1 (zinc and ring finger 1)
- Rnf216 (ring finger protein 216)
- Topors (TOP1 binding arginine/serine rich protein, E3 ubiquitin ligase)
- Dda1 (DET1 and DDB1 associated 1)
- Peli1 (pellino E3 ubiquitin protein ligase 1)
- Rnft1 (ring finger protein, transmembrane 1)
- Rnf7 (ring finger protein 7)
- Pramex1 (PRAME like, X-linked 1)
- Ube2e2 (ubiquitin-conjugating enzyme E2E 2)
- Trim27 (tripartite motif-containing 27)
- Tnfaip3 (TNF alpha induced protein 3)
- Zfp91 (zinc finger protein 91)
- Trim56 (tripartite motif containing 56)
- Klhl42 (kelch-like family, member 42)
- Ifi27 (interferon, alpha-inducible protein 27)
- Rc3h1 (ring finger and CCCH-type domains 1)
- Ark2c (arkadia (RNF111) C-terminal like ring finger ubiquitin ligase 2C)
- Trim26 (tripartite motif-containing 26)
- Ube2o (ubiquitin-conjugating enzyme E2O)
- Ube2h (ubiquitin-conjugating enzyme E2H)
- Zswim2 (zinc finger, SWIM-type containing 2)
- Hectd2 (HECT domain E3 ubiquitin protein ligase 2)
- Nfe2l1 (NFE2 like bZIP transcription factor 1)
- Marchf5 (membrane associated ring-CH-type finger 5)
- Shprh (SNF2 histone linker PHD RING helicase)
- Pex10 (peroxisomal biogenesis factor 10)
- Aktip (AKT interacting protein)
- Trim62 (tripartite motif-containing 62)
- Lrsam1 (leucine rich repeat and sterile alpha motif containing 1)
- Wsb1 (WD repeat and SOCS box-containing 1)
- Kbtbd6 (kelch repeat and BTB domain containing 6)
- Tnks (tankyrase)
- Ube3c (ubiquitin protein ligase E3C)
- Zc4h2 (zinc finger C4H2-type containing)
- Skp2 (S-phase kinase associated protein 2)
- Nt5c2 (5'-nucleotidase, cytosolic II)
- Toporsl (topoisomerase I binding, arginine/serine-rich like)
- Trim36 (tripartite motif-containing 36)
- Trim55 (tripartite motif-containing 55)
- Cdc16 (cell division cycle 16)
- Trim65 (tripartite motif-containing 65)
- Dtl (denticleless E3 ubiquitin protein ligase adapter)
- Hltf (helicase-like transcription factor)
- Rad18 (RAD18 E3 ubiquitin protein ligase)
- Neurl1 (neuralized E3 ubiquitin protein ligase 1)
- Fbxw11 (F-box and WD repeat domain containing 11)
- Bcl2 (BCL2, apoptosis regulator)
- Ube2q1 (ubiquitin conjugating enzyme E2 Q1)
- Ube2j2 (ubiquitin-conjugating enzyme E2, J2)
- Taf1 (TATA-box binding protein associated factor 1)
- Ube2e3 (ubiquitin-conjugating enzyme E2E 3)
- Cbfb (core-binding factor subunit beta)
- Trim41 (tripartite motif-containing 41)
- Ube2q2 (ubiquitin conjugating enzyme E2 Q2)
- G2e3 (G2/M-phase specific E3 ubiquitin protein ligase)
- Trim6 (tripartite motif containing 6)
- Peli2 (pellino E3 ubiquitin protein ligase family member 2)
- Ube2k (ubiquitin-conjugating enzyme E2K)
